Paenibacillus sp.: curated Gene Ontology annotations
Source: UniProt-GOA
Evidence codes: EXP inferred from experiment; IDA direct assay

4-hydroxybenzoate 3-monooxygenase (NADH) activity (molecular function, GO:0106355)
- praI (4-hydroxybenzoate 3-monooxygenase (NAD(P)H)): enables, EXP PMID:19717587

4-hydroxybenzoate 3-monooxygenase (NADPH) activity (molecular function, GO:0106356)
- praI: enables, EXP PMID:19717587

4-hydroxybenzoate 3-monooxygenase [NAD(P)H] activity (molecular function, GO:0018671)
- praI: enables, IDA PMID:19717587

FAD binding (molecular function, GO:0071949)
- praI: enables, IDA PMID:19717587

flavin adenine dinucleotide binding (molecular function, GO:0050660)
- praI: enables, IDA PMID:19717587
